GO term: follicle-stimulating hormone activity
Species: Sus scrofa
Database: Gene Ontology annotations
Description: The action characteristic of follicle-stimulating hormone (FSH), a gonadotrophic glycoprotein hormone secreted, in mammals, by the anterior pituitary gland. Upon receptor binding, FSH stimulates growth of Graafian follicles in the ovaries in females, and stimulates the epithelium of the seminiferous tubules to increase spermatogenesis.
Identifier: GO:0016913
Synonyms: follicle stimulating hormone activity; follitropin activity; FSH activity
Parent terms: is a hormone activity
Aspect: molecular function
Evidence codes: IEA electronic annotation; ISS sequence or structural similarity

Genes annotated directly (2):
- FSHB (follicle stimulating hormone subunit beta): enables, ISS; IEA
- CGA (glycoprotein hormones, alpha polypeptide): enables, ISS
